# increased hemangioblast number

Organism: Mus musculus
Source: Mouse Genome Informatics, Mammalian Phenotype annotations of single-gene genotypes

increased number of the pluripotent precursor cells in the yolk sac that can give rise to mesenchymal cells including erythrocytes and endothelial cells; hemangioblasts are the progenitors that form the blood islands

Genes whose perturbation gives this phenotype (1):
- Flt1 (FMS-like tyrosine kinase 1): Flt1<tm1Jrt>/Flt1<tm1Jrt> PMID:10357944

Identifier: MP:0012717
Synonyms: increased haemangioblast number
Parent terms: is a abnormal hemangioblast number
